Organism: Rattus norvegicus
Source: Rat Genome Database disease ontology annotations
Evidence codes: IEP expression pattern; ISO sequence orthology; ISS sequence or structural similarity

Genes annotated directly (3):
- Il10 (interleukin 10): IEP PMID:17033197
- Gabrd (gamma-aminobutyric acid type A receptor subunit delta): ISS from MouseDO
- Tph1 (tryptophan hydroxylase 1): ISO PMID:15544576

Disease: postpartum depression
An endogenous depression that involves intense, sustained and sometimes disabling depression experienced by women after giving birth.
Identifier: DOID:9478
Synonyms: maternity blues; post natal depression; postnatal depression; post partum depression
Parent terms: is a melancholic depression; is a Puerperal Disorders
